Organism: Canis lupus familiaris
Source: Gene Ontology annotations
Aspect: cellular component
Evidence codes: IBA biological aspect of ancestor; IEA electronic annotation

Genes annotated directly (2):
- ANKRD27 (ankyrin repeat domain 27): is active in, IBA | located in, IEA
- VPS35 (VPS35 retromer complex component): located in, IEA

GO term: tubular endosome
A network of fine tubules in the vicinity of the Golgi complex and around the centriole.
Identifier: GO:0097422
Parent terms: is a cellular anatomical structure; part of endosome
